GO0031224 intrinsic to membrane
Homo sapiens, miEAA, miRWalk GO mature

microRNAs (13):
- hsa-miR-615-3p
- hsa-miR-331-3p
- hsa-miR-124-3p
- hsa-miR-17-5p
- hsa-miR-324-3p
- hsa-let-7a-5p
- hsa-miR-221-3p
- hsa-miR-26b-5p
- hsa-miR-18a-3p
- hsa-miR-155-5p
- hsa-miR-320a-3p
- hsa-let-7b-5p
- hsa-miR-320b
